Organism: Canis lupus familiaris
Source: Gene Ontology annotations
Aspect: biological process
Evidence codes: IEA electronic annotation

Genes annotated directly (1):
- FLT1 (fms related receptor tyrosine kinase 1): involved in, IEA

GO term: negative regulation of vascular endothelial cell proliferation
Any process that stops, prevents or reduces the frequency, rate or extent of vascular endothelial cell proliferation.
Identifier: GO:1905563
Synonyms: down regulation of vascular endothelial cell proliferation; down-regulation of vascular endothelial cell proliferation; downregulation of vascular endothelial cell proliferation
Parent terms: is a negative regulation of endothelial cell proliferation; is a regulation of vascular endothelial cell proliferation
Regulates: negatively regulates vascular endothelial cell proliferation
